positive regulation of natural killer cell mediated cytotoxicity
Canis lupus familiaris, Gene Ontology annotations

Any process that activates or increases the frequency, rate or extent of natural killer cell mediated cytotoxicity.

Identifier: GO:0045954
Synonyms: positive regulation of natural killer cell mediated cell death; positive regulation of natural killer cell mediated cell killing; positive regulation of NK cell mediated cell death; positive regulation of NK cell mediated cell killing; positive regulation of NK cell mediated cytotoxicity; up regulation of natural killer cell mediated cytotoxicity
Parent terms: is a positive regulation of leukocyte mediated cytotoxicity; is a positive regulation of natural killer cell mediated immunity; is a regulation of natural killer cell mediated cytotoxicity
Regulates: positively regulates natural killer cell mediated cytotoxicity
Child terms with annotated genes: positive regulation of natural killer cell mediated cytotoxicity directed against tumor cell target (5); susceptibility to natural killer cell mediated cytotoxicity (2); positive regulation of natural killer cell degranulation (1)
Aspect: biological process
Evidence codes: IBA biological aspect of ancestor; IEA electronic annotation

Genes annotated directly (2):
- NCR3 (natural cytotoxicity triggering receptor 3): involved in, IEA; IBA
- KLRK1 (killer cell lectin like receptor K1): involved in, IEA; IBA

Genes annotated directly: involved in, IEA (5):
- LAMP1 (lysosomal associated membrane protein 1)
- CADM1 (cell adhesion molecule 1)
- IL12A (interleukin 12A)
- NECTIN2 (nectin cell adhesion molecule 2)
- CRTAM (cytotoxic and regulatory T cell molecule)

Genes annotated directly: involved in, IBA; IEA (7):
LOC100683252, LOC119866326, KLRD1, A0A8I3PXC6, RASGRP1, A0A8I3PNS2, IL21

Further genes annotated to more specific terms (2):
- IL12B (interleukin 12B)
- PVR (PVR cell adhesion molecule)
